EPHA4
Homo sapiens, Harmonizome dataset Pathway Commons Protein-Protein Interactions

EPH receptor A4. This gene belongs to the ephrin receptor subfamily of the protein-tyrosine kinase family. EPH and EPH-related receptors have been implicated in mediating developmental events, particularly in the nervous system. Receptors in the EPH subfamily typically have a single kinase domain and an extracellular region containing a Cys-rich domain and 2 fibronectin type III repeats. The ephrin receptors are divided into 2 groups based on the similarity of their extracellular domain sequences and their affinities for binding ephrin-A and ephrin-B ligands. Multiple transcript variants encoding different isoforms have been found for this gene. [provided by RefSeq, Jan 2015] (NCBI Entrez Gene Database, 2043)

Link: http://www.ncbi.nlm.nih.gov/gene/2043
Set type: interacting protein
Association: protein-protein associations from low-throughput or high-throughput protein-protein interaction data
Measurement: association by data aggregation

Genes (38):
ANAPC2, ARHGEF15, BLK, CBL, CDK5, EFNA1, EFNA2, EFNA3, EFNA4, EFNA5, EFNB2, EFNB3, FGFR1, FGFR2, FGFR3, FGFR4, FGR, FYN, FZR1, HCK, HSP90AA1, HSP90AB1, IKBKG, LCK, LYN,
NGEF, PLCG1, RAC1, RHOA, RHOB, RHOC, RYK, SRC, UBC, VAV2, VAV3, VHL, YES1
